Transcription factor: PITX3 (paired like homeodomain 3)
Species: Homo sapiens
Database: ChEA3 tissue library, other lower GI
Content: genes co-expressed with the factor in samples of this tissue

Co-expressed genes (300):
FOXN3P1, TMEM256P2, KIF4CP, RP11-389C8.1, RP11-488L18.1, PKP4P1, HBZ, ZNF962P, RPS6P16, OR1R1, RP11-195C7.2, AP000797.2, AC140076.1, AC138744.2, RP11-12D5.5, TBC1D3H, IMPDH1P10, CSAG1, RPL17P41, THAP12P9, ACTG1P4, RP11-615J4.4, CBX3P4, RPL17P44, CTD-2550O8.7,
RPS4XP21, GPR150, RPS3AP54, SUPT20HL2, ZDHHC22, RP11-170L3.4, CBX5P1, GNG3, RP11-266L9.1, TNPO1P1, NKAIN4, RP11-58K22.2, LDHAP3, KLF2P3, CCDC87, RAC1P2, CLEC4F, RP11-178L8.4, RP11-396M11.1, RPL21P112, BOLL, RP11-432F4.2, RPL5P9, RP4-612B15.2, SLC7A5P1,
KIF25, HSPA8P18, RP11-60C6.5, RP11-553P9.1, ART5, KRT17P2, RPL7AP33, CTD-2547L16.3, RP11-388B24.4, HSP90AA2P, RSPH6A, DCDC2C, ATP8A2P2, C8orf89, RHEBL1, RPL5P18, TUBB4A, EEF1A1P3, RAP2CP1, CHD5, SEC14L1P1, AC144530.1, POTEKP, CAMK2N2, RPL12P37,
KIF4B, RP11-493E3.1, RP11-347C18.1, TPO, RP11-193E15.4, RP11-1021N1.1, RP11-343H5.4, MTCP1, SCN2B, ACTBP1, DLK2, XCR1, FAHD2CP, SLC7A3, EID3, USP12PX, AZIN2, RP11-113C12.2, CTD-2349B8.1, NHLRC4, RPLP1, MOG, ELAC1, F12, CTD-2375G15.1,
MDGA2, CST6, KCNE5, MYO18B, DPY19L1P2, DNASE1L2, PDIA3P1, SARDH, SEZ6L, SETD9, RP11-114H23.3, CTD-2313D3.1, SYT9, RPL5P24, GABRD, GJA1P1, CIMAP1C, RPS27, RP11-215A21.2, PMF1-BGLAP, RP11-108O10.8, RP11-383G10.3, KDM4D, DAMA-236L13.20, DHRS4L1,
CPLANE2, CYP2T1P, KCNIP1, CELA2A, CTB-159G17.3, SIRT4, CTB-96E2.2, RP11-266I3.1, PPP1R3F, GCK, AC068044.1, PDE6G, DADB-127H9.10, RASA4DP, ARHGAP42P4, RP1-4G17.5, EDARADD, GPAT2, SHLD1, RPL32P1, ZP2, ARHGEF33, PRDM14, RPS12P26, FRMPD4,
GJC2, SPRY1, SNRNP40, PARD6A, PRSS50, PRSS36, CA4, CTD-2576F9.1, AK8, ABHD16B, SOX15, KCND1, GEMIN2, RPH3A, FOXO3B, C2orf80, ALOX12B, MILR1, RPL7AP8, DUX4L26, RPS27A, GAL3ST4, MUTYH, RPL10P5, PCDHB5,
RPS2P44, SLC16A13, MTND1P15, RP11-398J16.1, MAMSTR, NKAPL, ZSWIM3, CDKN3, SAMD14, RP11-147I3.1, AC006509.7, OARD1, FNDC11, HAGHL, GFRA2, TMEM100, SEC14L3, RP5-874C20.8, RHNO1, H2BC7, TMEM186, GPR78, TUBA3D, PAOX, TUBA3E,
NRGN, RP11-889L3.1, CTC-539A10.7, OXSM, RP11-7D5.2, TMEM150A, BCAN, HCG4P5, TMEM108, PIMREG, IAPP, NSG1, ZNF669, TMEM52B, CHRNA6, GLUD2, GPR68, LAMP5, ABITRAM, TATDN1, RP1-27O5.3, CTB-50E14.5, NOC2LP1, GLIPR1L2, TMEM60,
MAP7D2, C19orf38, CTD-2554C21.1, SMYD5, BEND5, RP5-1099D15.1, ANXA2R, RP11-81A22.5, NNAT, PHYHIP, HSD17B8, AP002381.2, SAMM50, PMS2P4, ZNF582, MUL1, ADPRM, TNNI2, ZNF658, ZNF691, CDO1, AC006538.4, SPATA21, RP11-872D17.8, HTR1E,
UBE2T, C1orf56, ADAMTS7P3, ZNF408, KLF2P2, RP11-474G23.1, AVPI1, DUS3L, TBPL2, GABRA3, MAD2L2, RAB3A, LMAN2L, RP11-192C21.1, ZNF771, ATXN7L2, MTERF4, TMEM126A, MRM3, CDK5R1, POLM, CHCHD6, UBTD1, PRR4, LDAF1,
PRSS30P, KRT17, MEI1, CCDC181, ABCB4, USP35, GPKOW, SMIM3, TMEM204, RHBDL2, UBE3D, RP11-16L9.1, TRIM68, EEF1AKMT1, FBXL9P, AC093838.4, RP11-578F21.1, PSMC2, DHX35, TMEM210, CENPS, LIAS, AC009133.22, RP11-599B13.6, CACYBPP2
